GO term: cinnamyl-alcohol dehydrogenase activity
Species: Saccharomyces cerevisiae S288C
Database: Gene Ontology annotations
Description: Catalysis of the reaction: cinnamyl alcohol + NADP+ = cinnamaldehyde + NADPH + H+. Also acts on coniferyl alcohol, sinapyl alcohol and 4-coumaryl alcohol.
Identifier: GO:0045551
Parent terms: is a oxidoreductase activity, acting on the CH-OH group of donors, NAD or NADP as acceptor
Aspect: molecular function
Evidence codes: EXP inferred from experiment; IEA electronic annotation

Genes annotated directly (2):
- ADH6 (NADP-dependent alcohol dehydrogenase): enables, EXP PMID:11742541; IEA
- ADH7 (NADP-dependent alcohol dehydrogenase): enables, EXP PMID:12423374; IEA
